GO term: pyramidal neuron migration to cerebral cortex
Species: Macaca mulatta
Database: Gene Ontology annotations
Description: The migration of a pyramidal neuron precursor from the ventricular zone to the correct layer of the cerebral cortex.
Identifier: GO:0021852
Parent terms: is a cerebral cortex radial glia-guided migration; is a radial glia-guided pyramidal neuron migration; part of pyramidal neuron development
Aspect: biological process
Evidence codes: IEA electronic annotation

Genes annotated directly (2):
- ADAT2 (adenosine deaminase tRNA specific 2): involved in, IEA
- ZMIZ1 (zinc finger MIZ-type containing 1): involved in, IEA
